Organism: Homo sapiens
Source: Harmonizome dataset GO Biological Process Annotations 2015
Set type: biological process

Genes (8):
- HRH3 (histamine receptor H3)
- HTR1B (5-hydroxytryptamine receptor 1B)
- UCN (urocortin)
- ACE2 (angiotensin converting enzyme 2)
- AGT (angiotensinogen)
- TACR1 (tachykinin receptor 1)
- REN (renin)
- OXT (oxytocin/neurophysin I prepropeptide)

Gene list: drinking behavior
Behaviors associated with the ingesting of water and other liquids; includes rhythmic patterns of drinking (time intervals - onset and duration), frequency and satiety. (Experimental Factor Ontology, EFO_0004315)
Link: http://amigo.geneontology.org/amigo/term/GO:0042756
